microRNA set: GO0060391 positive regulation of smad protein import into nucleus
Species: Homo sapiens
Database: miEAA, miRWalk GO mature

microRNAs (40):
hsa-miR-130a-3p hsa-miR-130b-3p hsa-miR-483-3p hsa-miR-93-5p hsa-miR-26a-5p hsa-miR-19b-3p hsa-miR-146a-5p hsa-miR-204-5p hsa-miR-92a-3p hsa-miR-455-3p hsa-miR-101-3p hsa-miR-224-5p hsa-miR-199a-5p hsa-miR-186-5p hsa-miR-335-5p hsa-miR-140-5p hsa-miR-29a-3p hsa-let-7c-5p hsa-miR-301a-3p hsa-miR-10a-5p hsa-miR-17-5p hsa-miR-744-5p hsa-miR-18a-5p hsa-miR-124-3p hsa-miR-145-5p
hsa-miR-21-5p hsa-miR-19a-3p hsa-let-7c hsa-miR-24-3p hsa-miR-633 hsa-miR-454-3p hsa-miR-155-5p hsa-miR-98-5p hsa-miR-122-5p hsa-miR-142-3p hsa-miR-20a-5p hsa-miR-128-3p hsa-miR-26b-5p hsa-miR-182-5p hsa-let-7d-5p
